GO term: clathrin vesicle coat
Species: Bos taurus
Database: Gene Ontology annotations
Description: A clathrin coat found on a vesicle.
Identifier: GO:0030125
Parent terms: is a clathrin coat; is a vesicle coat; part of clathrin-coated vesicle membrane
Child terms with annotated genes: clathrin coat of endocytic vesicle (8); clathrin coat of trans-Golgi network vesicle (14)
Aspect: cellular component
Evidence codes: IBA biological aspect of ancestor; IEA electronic annotation

Genes annotated directly (1):
- NECAP1 (NECAP endocytosis associated 1): part of, IBA; IEA

Genes annotated directly: part of, IBA (6):
- CLINT1 (clathrin interactor 1)
- CLTA (clathrin light chain A)
- CLTB (clathrin light chain B)
- ENTHD1 (ENTH domain containing 1)
- EPN1 (epsin 1)
- NECAP2 (NECAP endocytosis associated 2)

Further genes annotated to more specific terms (18):
AP1G1, AP1G2, AP1M1, AP1M2, AP1S1, AP1S2, AP1S3, AP2A2, AP2B1, AP2M1, AP2S1, CLBA1, CLTC, EPS15, SLC18A3, STON1, SYNRG, TBC1D5
